RRBP1 (Homo sapiens): relations recorded in MSigDB transcription factor motif sets

RRBP1 has its expression controlled by AR; CEBPA; CEBPB; EGR2; EGR4; ESRRA; GTF3A; HNF4A; IRF1; IRF8; LEF1; NF1; PITX2; PPARA; SP1; STAT1; STAT2; VDR.